Organism: Mus musculus
Source: MouseCyc, ConsensusPathDB

Genes (18):
Ass1, ENSMUSG00000111321, Nos1ap, Nos1, Nosip, Oat, Gls2, Prodh2, Asl, Nos2, Arg2, Gls, Nos3, Cps1, Otc, Aldh18a1, Prodh, Arg1

Pathway: superpathway of citrulline metabolism
